Organism: Caenorhabditis elegans
Source: WormEnrichr library GO Biological Process GeneRIF
Set type: genes linked to the term through PubMed papers that mention both

Genes (47):
fog-3, snf-10, csr-1, spe-47, top-2, zyg-1, spe-45, fog-1, cdk-11.2, pgl-1, alg-3, glh-1, tiar-1, gld-1, rsd-2, set-17, fbf-2, alg-4, cyb-1, cpb-3, htas-1, alg-5, fem-1, wdr-5.1, fbf-1,
cdc-48.1, msh-5, gld-3, cacn-1, cyl-1, gck-3, puf-8, cdk-11.1, eri-1, tra-1, srb-13, cul-2, fem-3, rsd-6, ife-2, unc-119, met-2, rrf-3, spr-5, vbh-1, ifet-1, folt-1

Gene list: spermatid development (GO:0007286)
